GO term: proton motive force-driven mitochondrial ATP synthesis
Species: Aspergillus nidulans FGSC A4
Database: Gene Ontology annotations
Description: The chemical reactions and pathways resulting in the formation of ATP driven by transport of protons across a mitochondrial membrane to generate an electrochemical gradient (proton-motive force).
Identifier: GO:0042776
Parent terms: is a proton motive force-driven ATP synthesis; part of oxidative phosphorylation
Aspect: biological process
Evidence codes: IBA biological aspect of ancestor; IEA electronic annotation

Genes annotated directly (1):
- ANIA_02315 (F1F0 ATP synthase subunit beta): involved in, IBA; IEA

Genes annotated directly: involved in, IBA (4):
ANIA_11303, ANIA_06287, ANIA_00943, ANIA_11499
